THOC5
Homo sapiens, miEAA, NPInter mature

microRNAs (7):
hsa-miR-1249-3p, hsa-miR-136-3p, hsa-miR-186-3p, hsa-miR-212-5p, hsa-miR-296-3p, hsa-miR-580-3p, hsa-miR-615-3p
